# regulation of G1 to G0 transition

Organism: Saccharomyces cerevisiae S288C
Source: Gene Ontology annotations
Aspect: biological process
Evidence codes: IMP mutant phenotype

Any process that modulates the frequency, rate or extent of G1 to G0 transition.

Genes annotated directly (3):
- MPT5 (Mpt5p): involved in, IMP PMID:31141453
- RLM1 (Rlm1p): involved in, IMP PMID:31141453
- SSD1 (mRNA-binding translational repressor SSD1): involved in, IMP PMID:31141453

Further genes annotated to more specific terms (4):
- WHI2 (Whi2p)
- IGO2 (phosphatase regulator)
- RIM15 (protein kinase RIM15)
- IGO1 (phosphatase regulator)

Identifier: GO:1903450
Synonyms: regulation of establishment of cell quiescence; regulation of G1/G0 transition
Parent terms: is a regulation of cell cycle process
Regulates: regulates G1 to G0 transition
Child terms with annotated genes: positive regulation of G1 to G0 transition (4)
